# milk ejection reflex (GO:0060156)

Organism: Mus musculus
Source: miEAA, GO Annotations indirect mature

microRNAs (8):
mmu-miR-425-5p, mmu-miR-19b-3p, mmu-miR-222-3p, mmu-miR-324-3p, mmu-miR-181a-5p, mmu-miR-1a-3p, mmu-miR-7b-5p, mmu-miR-206-3p
